nephrotic syndrome type 13
Drosophila melanogaster, Alliance of Genome Resources disease annotations

A familial nephrotic syndrome characterized by early onset of steroid-resistant nephrotic syndrome and focal segmental glomerulosclerosis that has material basis in homozygous mutation in the NUP205 gene on chromosome 7q33.

Identifier: DOID:0080381
Synonyms: NPHS13; NUP205-RELATED CONDITION
Parent terms: is a autosomal recessive disease; is a familial nephrotic syndrome
Evidence codes: IEA electronic annotation

Associated genes (1):
- Nup205 (Nucleoporin 205kD): implicated via orthology, IEA based on NUP205 (Hsa)
